Set: PRILOCAINE
Species: Homo sapiens
Database: Harmonizome dataset DGIdb Drug Targets 2026
Description: An amide-type local anaesthetic in which N-propyl-DL-alanine and 2-methylaniline have combined to form the amide bond. (Chemical Entities of Biological Interest Ontology, CHEBI_8404)
Link: https://dgidb.org/results?searchType=drug&searchTerms=PRILOCAINE
Set type: drug
Association: protein-drug associations by data aggregation and curation
Measurement: association by data aggregation

Genes (11):
SCN5A G6PD SCN7A SCN11A SCN3A SCN2A SCN4A SCN8A SCN1A SCN10A SCN9A
